Organism: Homo sapiens
Source: Harmonizome dataset SynGO Synaptic Gene Annotations
Set type: biological term
Association: gene-biological terms associations from curated gene annotations
Measurement: association by literature curation

Genes (129):
- CNTNAP4 (contactin associated protein family member 4)
- HTR1B (5-hydroxytryptamine receptor 1B)
- ADAM23 (ADAM metallopeptidase domain 23)
- SLC6A11 (solute carrier family 6 member 11)
- PTPRS (protein tyrosine phosphatase receptor type S)
- SCN10A (sodium voltage-gated channel alpha subunit 10)
- EPHB2 (EPH receptor B2)
- ANO2 (anoctamin 2)
- CDH2 (cadherin 2)
- EPHA4 (EPH receptor A4)
- PSEN2 (presenilin 2)
- KCNC4 (potassium voltage-gated channel subfamily C member 4)
- KCNC1 (potassium voltage-gated channel subfamily C member 1)
- NRXN1 (neurexin 1)
- SLC22A2 (solute carrier family 22 member 2)
- L1CAM (L1 cell adhesion molecule)
- ADCY8 (adenylate cyclase 8)
- PTPRD (protein tyrosine phosphatase receptor type D)
- PRRT2 (proline rich transmembrane protein 2)
- HTR3A (5-hydroxytryptamine receptor 3A)
- P2RX3 (purinergic receptor P2X 3)
- CACNA1B (calcium voltage-gated channel subunit alpha1 B)
- SLC6A1 (solute carrier family 6 member 1)
- GABRR1 (gamma-aminobutyric acid type A receptor subunit rho1)
- GLRA3 (glycine receptor alpha 3)
- SLC6A3 (solute carrier family 6 member 3)
- GRIN2B (glutamate ionotropic receptor NMDA type subunit 2B)
- KCNJ3 (potassium inwardly rectifying channel subfamily J member 3)
- KCNC3 (potassium voltage-gated channel subfamily C member 3)
- EFNB1 (ephrin B1)
- CHRM2 (cholinergic receptor muscarinic 2)
- KCNA3 (potassium voltage-gated channel subfamily A member 3)
- CACNA1E (calcium voltage-gated channel subunit alpha1 E)
- PSEN1 (presenilin 1)
- CHRM1 (cholinergic receptor muscarinic 1)
- GPR151 (G protein-coupled receptor 151)
- GABBR2 (gamma-aminobutyric acid type B receptor subunit 2)
- GRIA3 (glutamate ionotropic receptor AMPA type subunit 3)
- NCAM1 (neural cell adhesion molecule 1)
- DRD2 (dopamine receptor D2)
- CASR (calcium sensing receptor)
- CHRM4 (cholinergic receptor muscarinic 4)
- SLC1A6 (solute carrier family 1 member 6)
- GPER1 (G protein-coupled estrogen receptor 1)
- NCSTN (nicastrin)
- APH1A (aph-1A gamma-secretase subunit)
- HTR2A (5-hydroxytryptamine receptor 2A)
- SCN11A (sodium voltage-gated channel alpha subunit 11)
- KCNH1 (potassium voltage-gated channel subfamily H member 1)
- CNTNAP2 (contactin associated protein 2)
- CADM3 (cell adhesion molecule 3)
- PSENEN (presenilin enhancer, gamma-secretase subunit)
- TRPC1 (transient receptor potential cation channel subfamily C member 1)
- FXYD6 (FXYD domain containing ion transport regulator 6)
- ATP1A3 (ATPase Na+/K+ transporting subunit alpha 3)
- GABBR1 (gamma-aminobutyric acid type B receptor subunit 1)
- WLS (Wnt ligand secretion mediator)
- KCNC2 (potassium voltage-gated channel subfamily C member 2)
- SLC6A4 (solute carrier family 6 member 4)
- GRIK5 (glutamate ionotropic receptor kainate type subunit 5)
- CADM1 (cell adhesion molecule 1)
- KCNJ6 (potassium inwardly rectifying channel subfamily J member 6)
- CACNA1C (calcium voltage-gated channel subunit alpha1 C)
- CHRM3 (cholinergic receptor muscarinic 3)
- SCN2A (sodium voltage-gated channel alpha subunit 2)
- GRIK3 (glutamate ionotropic receptor kainate type subunit 3)
- KCNA4 (potassium voltage-gated channel subfamily A member 4)
- DRD5 (dopamine receptor D5)
- ERBB2 (erb-b2 receptor tyrosine kinase 2)
- GRIA2 (glutamate ionotropic receptor AMPA type subunit 2)
- GLRA1 (glycine receptor alpha 1)
- GRM2 (glutamate metabotropic receptor 2)
- GRM7 (glutamate metabotropic receptor 7)
- SLC6A2 (solute carrier family 6 member 2)
- OPRK1 (opioid receptor kappa 1)
- EFNB2 (ephrin B2)
- ADORA1 (adenosine A1 receptor)
- GRIN2A (glutamate ionotropic receptor NMDA type subunit 2A)
- GRIN1 (glutamate ionotropic receptor NMDA type subunit 1)
- GRIA1 (glutamate ionotropic receptor AMPA type subunit 1)
- DRD4 (dopamine receptor D4)
- IGSF8 (immunoglobulin superfamily member 8)
- VAPA (VAMP associated protein A)
- OPRD1 (opioid receptor delta 1)
- KCNA1 (potassium voltage-gated channel subfamily A member 1)
- VAPB (VAMP associated protein B and C)
- SCN1A (sodium voltage-gated channel alpha subunit 1)
- EFNB3 (ephrin B3)
- PODXL (podocalyxin like)
- CDH9 (cadherin 9)
- STX1A (syntaxin 1A)
- KCNJ11 (potassium inwardly rectifying channel subfamily J member 11)
- KCNA2 (potassium voltage-gated channel subfamily A member 2)
- ABCC8 (ATP binding cassette subfamily C member 8)
- SLC6A9 (solute carrier family 6 member 9)
- CXADR (CXADR cell adhesion molecule)
- CHRNA6 (cholinergic receptor nicotinic alpha 6 subunit)
- GRIK4 (glutamate ionotropic receptor kainate type subunit 4)
- LPAR1 (lysophosphatidic acid receptor 1)
- ADGRL1 (adhesion G protein-coupled receptor L1)
- HTR1A (5-hydroxytryptamine receptor 1A)
- SLC6A7 (solute carrier family 6 member 7)
- SLC4A8 (solute carrier family 4 member 8)
- CHRNA4 (cholinergic receptor nicotinic alpha 4 subunit)
- NGFR (nerve growth factor receptor)
- NPY1R (neuropeptide Y receptor Y1)
- ANO1 (anoctamin 1)
- GRM3 (glutamate metabotropic receptor 3)
- ADORA2A (adenosine A2a receptor)
- KCNJ9 (potassium inwardly rectifying channel subfamily J member 9)
- DRD1 (dopamine receptor D1)
- CHRNB2 (cholinergic receptor nicotinic beta 2 subunit)
- GABRA5 (gamma-aminobutyric acid type A receptor subunit alpha5)
- PCDH17 (protocadherin 17)
- FLRT2 (fibronectin leucine rich transmembrane protein 2)
- SDC2 (syndecan 2)
- ERBB4 (erb-b2 receptor tyrosine kinase 4)
- HTR7 (5-hydroxytryptamine receptor 7)
- SLC1A7 (solute carrier family 1 member 7)
- CHRNA7 (cholinergic receptor nicotinic alpha 7 subunit)
- GRIN2D (glutamate ionotropic receptor NMDA type subunit 2D)
- OPRM1 (opioid receptor mu 1)
- ADRA1D (adrenoceptor alpha 1D)
- SYT7 (synaptotagmin 7)
- GRIK1 (glutamate ionotropic receptor kainate type subunit 1)
- CNR1 (cannabinoid receptor 1)
- KCNQ5 (potassium voltage-gated channel subfamily Q member 5)
- SLC1A2 (solute carrier family 1 member 2)
- ATP2B3 (ATPase plasma membrane Ca2+ transporting 3)

Gene set: integral component of presynaptic membrane
